Organism: Caenorhabditis elegans
Source: Alliance of Genome Resources disease annotations
Evidence codes: IEA electronic annotation

Associated genes (1):
- ceh-8 (Homeobox domain-containing protein;Homeobox protein ceh-8): implicated via orthology, IEA based on RAX2 (Hsa)

Disease: age related macular degeneration 6
An age related macular degeneration conferred by heterozygous mutation in the RAXL1 gene on chromosome 19p13.
Identifier: DOID:0110018
Synonyms: ARMD6
Parent terms: is a age related macular degeneration
